Gene set: tube development
Species: Homo sapiens
Database: Harmonizome dataset GO Biological Process Annotations 2015
Description: The process whose specific outcome is the progression of a tube over time, from its initial formation to a mature structure. Epithelial and endothelial tubes transport gases, liquids and cells from one site to another and form the basic structure of many organs and tissues including lung and trachea, kidney, the mammary gland, the vascular system and the gastrointestinal and urinary-genital tracts. (Gene Ontology, GO_0035295)
Link: http://amigo.geneontology.org/amigo/term/GO:0035295
Set type: biological process

Genes (166):
ACAT1, ADA, ALDH1A2, ALX4, AMBRA1, AQP1, AQP11, AQP2, ARG2, ASS1, ATRX, BDNF, BMP4, BMP7, BMPER, C2CD3, CALB1, CAT, CCKBR, CCNB1, CER1, CHD8, CLMP, COBL, COL3A1,
CPS1, CRLF1, CTNNB1, CXCL8, CYP1A1, DAB1, DACT2, DCHS1, DLG5, DLL1, DVL1, EPCAM, EPHA2, FAT4, FGF9, FGFR1, FGFR2, FOXC1, FOXC2, FOXF1, FOXF2, FOXJ1, GAK, GATA2, GATA4,
GDF11, GJA5, GLI2, GLI3, GRHL2, HAND1, HECA, HES1, HES5, HEYL, HHEX, HNF1B, HOXA5, HRH2, IFT122, IFT172, IFT54, ING2, INKA1, ITGA6, ITGB3, ITGB4, JAG1, KIT, LHX1,
MED1, MIXL1, MYB, MYOCD, NCKAP1, NDRG4, NF1, NKX2-2, NKX2-5, NKX2-6, NOTCH1, NPHP3, NPNT, NR1H4, OSR1, OTC, OXTR, PAX2, PAX8, PCSK5, PDX1, PHGDH, PKD1, PKD2, PKDCC,
PLOD3, PLXNA2, POU3F3, PROX1, RAD21L1, RARA, RARB, RARRES2, RB1, REC8, RET, RNASE10, ROBO2, SALL1, SALL2, SDC1, SDC4, SEMA3C, SFRP1, SIM1, SIX1, SLC8A1, SLIT2, SMAD1, SMAD2,
SMAD3, SMAD5, SMAD6, SMAD7, SMAD9, SMO, SOX17, SOX18, SOX9, SPRY1, STAT1, STIL, STRA6, TBC1D20, TBX18, TCF21, TCF7, TCF7L2, TFAP2B, TGFB1, TGFB2, TGFB3, TGFBR2, TK1, TNF,
TRAF4, TRIM71, TSHZ3, TTC8, UMOD, VPS52, WDR48, WNT11, WNT4, WNT5A, WNT7A, WNT7B, WNT9B, WT1, ZFP36L1, ZNF358
